Organism: Xenopus tropicalis
Source: Gene Ontology annotations
Aspect: molecular function
Evidence codes: IEA electronic annotation

Genes annotated directly: enables, IEA (8):
- alkbh1 (alkB homolog 1, histone H2A dioxygenase)
- aplf (aprataxin and PNKP like factor)
- neil2 (nei-like DNA glycosylase 2)
- neil3 (nei-like DNA glycosylase 3)
- nthl1 (nth-like DNA glycosylase 1)
- ogg1 (8-oxoguanine DNA glycosylase)
- polb (polymerase (DNA directed), beta)
- rps3 (ribosomal protein S3)

GO term: class I DNA-(apurinic or apyrimidinic site) endonuclease activity
Catalysis of the cleavage of an AP site 3' of the baseless site by a beta-lyase mechanism, leaving an unsaturated aldehyde, termed a 3'-(4-hydroxy-5-phospho-2-pentenal) residue, and a 5'-phosphate.
Identifier: GO:0140078
Synonyms: AP site-DNA 5'-phosphomonoester-lyase activity; class I DNA-(apurinic or apyrimidinic site) lyase activity; DNA-(apurinic or apyrimidinic site) 5'-phosphomonoester-lyase activity; DNA-(apurinic or apyrimidinic site) lyase activity
Parent terms: is a DNA-(apurinic or apyrimidinic site) endonuclease activity; is a carbon-oxygen lyase activity
